# negative regulation of transforming growth factor beta1 production

Organism: Canis lupus familiaris
Source: Gene Ontology annotations
Aspect: biological process
Evidence codes: IEA electronic annotation

Any process that stops, prevents, or reduces the frequency, rate, or extent of production of transforming growth factor-beta1.

Genes annotated directly (3):
- FURIN (furin, paired basic amino acid cleaving enzyme): involved in, IEA
- GATA6 (GATA binding protein 6): involved in, IEA
- TYROBP (transmembrane immune signaling adaptor TYROBP): involved in, IEA

Identifier: GO:0032911
Synonyms: down regulation of transforming growth factor-beta1 production; down-regulation of transforming growth factor-beta1 production; downregulation of transforming growth factor-beta1 production; negative regulation of TGF-B1 production; negative regulation of TGFB1 production; negative regulation of transforming growth factor-beta1 production
Parent terms: is a regulation of transforming growth factor beta1 production; is a negative regulation of transforming growth factor beta production
Regulates: negatively regulates transforming growth factor beta1 production
